Glutamate synthase complex
Homo sapiens, Enrichr library Jensen COMPARTMENTS

Set type: proteins located in a subcellular compartment
Resource: http://compartments.jensenlab.org/

Genes (25):
PPAT SHMT2 NTSR1 TPI1 GOT2 SLBP PGK1 GLUD1 PTOV1 HEG1 MGAM PRPS2 NFU1 ASNS SHMT1 GLS DECR1 PGD OGDH PHGDH GALK1 GOT1 SNAP25 SLC1A2 GLUL
